establishment or maintenance of cell polarity regulating cell shape
Canis lupus familiaris, Gene Ontology annotations

Any cellular process that results in the specification, formation or maintenance of a polarized intracellular organization or cell growth patterns that regulate the shape of a cell.

Identifier: GO:0071963
Parent terms: is a establishment or maintenance of cell polarity; is a regulation of cell shape
Aspect: biological process
Evidence codes: IBA biological aspect of ancestor; IEA electronic annotation

Genes annotated directly (3):
- PARVB (parvin beta): involved in, IEA
- PARVG (parvin gamma): involved in, IBA; IEA
- PARVA (parvin alpha): involved in, IEA
